Organism: Homo sapiens
Source: miEAA, miRPathDB GO Molecular function mature

microRNAs (1):
- hsa-miR-1199-3p

microRNA set: cation:cation antiporter activity
